GO term: cysteine-tRNA ligase activity
Species: Mus musculus
Database: Gene Ontology annotations
Description: Catalysis of the reaction: ATP + L-cysteine + tRNA(Cys) = AMP + diphosphate + L-cysteinyl-tRNA(Cys).
Identifier: GO:0004817
Synonyms: cysteinyl-tRNA synthetase activity
Parent terms: is a aminoacyl-tRNA ligase activity
Aspect: molecular function
Evidence codes: IBA biological aspect of ancestor; IEA electronic annotation; ISO sequence orthology; ISS sequence or structural similarity

Genes annotated directly (2):
- Cars1 (cysteinyl-tRNA synthetase 1): enables, IEA; ISS; IBA; ISO
- Cars2 (cysteinyl-tRNA synthetase 2, mitochondrial): enables, IEA; ISS; IBA; ISO
